Rhizobium sp.: curated Gene Ontology annotations
Source: UniProt-GOA
Evidence codes: IDA direct assay

carnitine catabolic process (biological process, GO:0042413)
- Rs-cdh (L-carnitine dehydrogenase/betainyl-CoA thioesterase): involved in, IDA PMID:20530902

cytoplasm (cellular component, GO:0005737)
- Rs-cdh: located in, IDA PMID:20530902

3-hydroxybutyryl-CoA dehydrogenase activity (molecular function, GO:0008691)
- Rs-cdh: NOT enables, IDA PMID:20530902

NAD binding (molecular function, GO:0051287)
- Rs-cdh: enables, IDA PMID:20530902

carnitine 3-dehydrogenase activity (molecular function, GO:0047728)
- Rs-cdh: enables, IDA PMID:20530902
